Insulin receptor (INSR)
Therapeutic Target Database, successful target

Gene: INSR
Synonyms: IR; CD220 antigen; CD220
Class: Kinase
EC number: EC 2.7.10.1
Function: Binding of insulin leads to phosphorylation of several intracellular substrates, including, insulin receptor substrates (IRS1, 2, 3, 4), SHC, GAB1, CBL and other signaling intermediates. Each of these phosphorylated proteins serve as docking proteins for other signaling proteins that contain Src-homology-2 domains (SH2 domain) that specifically recognize different phosphotyrosine residues, including the p85 regulatory subunit of PI3K and SHP2. Phosphorylation of IRSs proteins lead to the activation of two main signaling pathways: the PI3K-AKT/PKB pathway, which is responsible for most of the metabolic actions of insulin, and the Ras-MAPK pathway, which regulates expression of some genes and cooperates with the PI3K pathway to control cell growth and differentiation. Binding of the SH2 domains of PI3K to phosphotyrosines on IRS1 leads to the activation of PI3K and the generation of phosphatidylinositol-(3, 4, 5)-triphosphate (PIP3), a lipid second messenger, which activates several PIP3-dependent serine/threonine kinases, such as PDPK1 and subsequently AKT/PKB. The net effect of this pathway is to produce a translocation of the glucose transporter SLC2A4/GLUT4 from cytoplasmic vesicles to the cell membrane to facilitate glucose transport. Moreover, upon insulin stimulation, activated AKT/PKB is responsible for: anti-apoptotic effect of insulin by inducing phosphorylation of BAD; regulates the expression of gluconeogenic and lipogenic enzymes by controlling the activity of the winged helix or forkhead (FOX) class of transcription factors. Another pathway regulated by PI3K-AKT/PKB activation is mTORC1 signaling pathway which regulates cell growth and metabolism and integrates signals from insulin. AKT mediates insulin-stimulated protein synthesis by phosphorylating TSC2 thereby activating mTORC1 pathway. The Ras/RAF/MAP2K/MAPK pathway is mainly involved in mediating cell growth, survival and cellular differentiation of insulin. Phosphorylated IRS1 recruits GRB2/SOS complex, which triggers the activation of the Ras/RAF/MAP2K/MAPK pathway. In addition to binding insulin, the insulin receptor can bind insulin-like growth factors (IGFI and IGFII). Isoform Short has a higher affinity for IGFII binding. When present in a hybrid receptor with IGF1R, binds IGF1. shows that hybrid receptors composed of IGF1R and INSR isoform Long are activated with a high affinity by IGF1, with low affinity by IGF2 and not significantly activated by insulin, and that hybrid receptors composed of IGF1R and INSR isoform Short are activated by IGF1, IGF2 and insulin. In contrast, shows that hybrid receptors composed of IGF1R and INSR isoform Long and hybrid receptors composed of IGF1R and INSR isoform Short have similar binding characteristics, both bind IGF1 and have a low affinity for insulin. Receptor tyrosine kinase which mediates the pleiotropic actions of insulin.

Drugs by highest clinical status
Approved: Human neutral insulin (binder); Insulin Lyspro recombinant (binder); Insulin, porcine (binder); Insulin recombinant (binder); Metformin arginine-hemisuccinimide (inhibitor); Insulin-lispro (binder); Insulin-glulisine (binder); Ryzodeq (modulator); Meglitinides (stimulator)
Phase 3: NN5401 (modulator)
Phase 2/3: Metformin glycinate (inhibitor)
Phase 2: MSDC-0602 (modulator); S-707106 (modulator); NP-01 (agonist); DM-99 (agonist); VVP-808 (modulator); TAK-379 (modulator); EGS-21 (modulator); DM-71 (modulator); Tesofensine (inhibitor); RZ358; Mitoglitazone (modulator)
Phase 1: AGT-182; ISF-402 (modulator); Insulin transdermal (modulator); NN-1218 (modulator); Insulin oral sublingual (modulator); AEW-541 (inhibitor)
Discontinued in Phase 2: AKP-020 (enhancer); EML-336 (modulator); DM-83 (stimulator)
Discontinued in Phase 1/2: KW-2450 (modulator)
Terminated: CLX-0900 (modulator); TER-16998 (activator)
Investigative: XMetD; FPT-038 (modulator); Quick-acting insulin (modulator); XMetS; RHIIP (modulator); AD10-1025 (agonist); NVP-TAE684 (inhibitor); DC-9703 (modulator); VVP-100X (inhibitor); 4-((naphthalen-2-ylamino)methyl)benzene-1,2-diol (inhibitor); 4-((1H-indazol-6-ylamino)methyl)benzene-1,2-diol (inhibitor); PMID24900237C15 (inhibitor); L-betagamma-meATP (inhibitor); GSK-1838705A (inhibitor)
